Organism: Homo sapiens
Source: GeneSigDB
Tissue: Leukemia
Study organism: Human
Platform: RT-PCR
Source paper: PMID 18668134, SuppTable81

Genes (12):
- HOXB9 (homeobox B9)
- HOXB8 (homeobox B8)
- HOXA10 (homeobox A10)
- DLX2 (distal-less homeobox 2)
- HOXA1 (homeobox A1)
- PBX3 (PBX homeobox 3)
- MEIS2 (Meis homeobox 2)
- HOXA3 (homeobox A3)
- HOXA7 (homeobox A7)
- PBX2 (PBX homeobox 2)
- DLX1 (distal-less homeobox 1)
- HOXA4 (homeobox A4)

Signature: Leukemia_Andreeff08_13genes
Supplementary Table 8 Differentially expressed genes in AML with 11q23 rearrangements vs. other UNFAV AMLs.
